Organism: Homo sapiens
Source: ChEA3, GTEx co-expression library
Content: the 300 genes whose expression follows the factor's most closely across GTEx samples

Co-expressed genes (300):
SURF2, BRAP, TBC1D10B, SAC3D1, ELOF1, ZNF646, GPR137, NDUFV2-AS1, ATP6V1E2, TLE4, SLC39A3, FUZ, RAE1, CMTM1, C2orf42, LIAT1, YPEL1, VRK3, SIRPD, RETREG2, STK11, HSPA1L, HENMT1, CFAP92, SOFU1,
MYG1, PRR19, CCDC157, SLC22A14, SLC26A8, CATSPER1, CFAP184, ZNHIT2, ABCA17P, PIAS4, RSPH14, FAM209A, CMTM2, MEA1, STKLD1, FAM209B, SPATC1, SRPK2, WDR53, SAP130, CCNA1, GRK4, SHARPIN, SPATA33, TUBG1,
MAP1S, CUL3, DRC5, ZNF574, IRAG1-AS1, MED26, FBXW5, PHKG2, BAP1, RUVBL2, CCDC136, VCF1, MFF, UBBP4, FAM220A, BOLL, ARMC12, LEF1-AS1, DCUN1D1, TMEM191C, TESMIN, MEIOC, ATP1A4, LRRC73, SMKR1,
CCDC87, LRRC27, DBIL5P, PPM1G, ROPN1L, C1orf56, MARCHF11, GARIN5A, RNF32, PROCA1, CABLES2, LRTOMT, LRWD1, FAM229A, FAM238A, PCAT6, PRKAR2A-AS1, ABHD1, CATSPERG, YBX2, C16orf95, LINC01191, DRG1, RABIF, SAYSD1,
SYCE3, TEX22, ACRBP, C16orf96, PCSK4, ATG9A, NRAV, HIRIP3, PPP6R1, RBMXL2, UBE2J2, LINC02901, SYCE1, FNDC11, GGN, GTSF1, GAPDHS, TBPL1, FBXO24, DRICH1, TTLL13, TSPAN16, PHF7, ALKBH7, PABPC3,
COX8C, BAG6, ISG20L2, FAM186B, CCNY, TMEM239, DDX25, ZFAND4, CATSPER3, SAMD15, RPL10L, SRRM2-AS1, OAZ3, JARID2-AS1, DNAJC4, MRGBP, H1-7, CLPB, MARCHF10, CDIPTOSP, NKAPL, SYNGR4, CCER1, DRC7, NAA80,
HDGFL1, SPATA24, AGBL5, AURKC, EFCAB5, KDM4D, SAXO5, DDI1, SPMAP2, KRT18P55, C1orf94, TSACC, GKAP1, PIAS2, UBL4B, SEPTIN12, TEX38, CPA5, RPGRIP1, BRWD1-AS2, SSX2IP, CHCT1, SOX30, HSF2BP, PRKACG,
RSPH9, MAEL, ODF2, ZNRF4, PCYT2, ACTL7A, FSCN3, ODF1, TCP11, KLHL10, ROPN1, STPG1, SPACA1, IZUMO4, C20orf141, DNAAF8, C16orf90, LINC00567, EXD1, CABYR, BPIFA3, SPATA31G1, BSN-DT, DPCD, GARIN1B,
MISFA, NUTM1, DSCR8, GK3, GARIN1A, ACRV1, DHX57, SPATA3, FAM217A, FBRS, RAB11FIP5, ACTL7B, PIPSL, LYZL4, SPPL2C, GSG1, TEKT3, ARRDC5, MORN3, NOS2P3, H3-5, C16orf82, SPACA4, JPT1, CALR3,
PDHA2, IRGC, HSF5, ADAD2, SMCP, TULP2, PRSS54, GARIN5B, FAM221B, CFAP97D1, SPATA32, CEP295NL, TNP1, ACTL10, ADAM29, TMEM210, SPATA19, BOD1L2, CFAP53, CSMD2-AS1, TRIM36, FTMT, IQCF3, CCDC42, LYZL2,
TBATA, NUP210L, NT5C1B, KLHDC3, PRC1-AS1, DRC10, KLHDC9, YBEY, PFN4, LEMD1, LCA5L, ZNF628, C9orf43, CATSPER4, TPD52L3, ZPBP, LINC00658, SPEM1, TBC1D21, KIF9, IQCF2, PRPS1L1, FAM225A, GALNTL5, SPACA3,
DEUP1, C12orf42, TMEM191A, TMEM225B, RFPL3S, RNF151, SPINK2, CATSPERZ, UVRAG-DT, PRR30, ADAM30, WDR87, IL13, TBL2, OR2H1, SPATA31F1, PAOX, ROPN1B, TEX35, CCDC185, SPEM2, TMEM270, UBQLN3, PPP1R2B, PCP2

Transcription factor: ZNF213 (zinc finger protein 213)
